Organism: Homo sapiens
Source: Enrichr library Reactome 2022
Set type: genes taking part in a curated pathway
Resource: https://reactome.org/download-data

Genes (10):
KIF5B, KIF5A, KLC1, RHOA, RNASE1, RHOG, CDC42, KLC4, KLC3, KTN1

Gene list: RHO GTPases Activate KTN1 R-HSA-5625970
